# GOBP_NEGATIVE_REGULATION_OF_TISSUE_REMODELING

Organism: Mus musculus
Source: MSigDB 2026.2.Mm, GO biological process

negative regulation of tissue remodeling

Members (34):
Sfrp1, Ypel4, Gpr137b, Tmem119, Ubash3b, Fshr, Cst3, Inpp5d, Cldn18, Bcr, P2rx7, Dusp18, Il6, Cyp19a1, Abr, Cd38, Gpr137, Ager, Calca, Ceacam1, Agt, Tnfrsf11b, Cartpt, Gata4, Vegfa,
Abi3bp, Gm28040, Csk, Kiss1r, Iapp, Grem1, Pparg, Cd24a, Hamp

Exact source: GO:0034104
